Organism: Danio rerio
Source: FishEnrichr library Phenotype GeneRIF
Set type: genes linked to the term through PubMed papers that mention both

Genes (9):
- dnaaf11 (dynein axonemal assembly factor 11)
- ehd3 (EH domain containing 3)
- kif3b (kinesin family member 3B)
- kif17 (kinesin family member 17)
- odad3 (outer dynein arm docking complex subunit 3)
- ruvbl2 (RuvB-like AAA ATPase 2)
- ruvbl1 (RuvB-like AAA ATPase 1)
- ttll3 (tubulin tyrosine ligase-like family, member 3)
- ehd1b (EH domain containing 1b)

Set: axoneme assembly
